Factor: Mecp2 (methyl CpG binding protein 2)
Species: Mus musculus
Database: ChIP-Atlas target genes
Method: ChIP-seq peaks within 1 kb of the transcription start site, averaged over public experiments; at most 1,000 genes are listed

Genes ranked by mean peak score (998):
Oasl1, Asmt, Sspn, Sfi1, Dux, Vmn2r4, Erdr1x, Spata31e2, Tmem267, Zfp978, Gm51598, Clcn4, Lypd2, Zfp268, Smarca5, Pafah2, Bckdhb, Fut8, Kbtbd7, Kbtbd6, Zfp982, Crebzf, H2bc1, H2ac1, Calml3,
Rcvrn, Fkbp6, Sycp3, Potefam3b, Actc1, Gabrb2, Tlk2, Potefam3e, Abcc12, Lipo2, Eif4a3l1, Gm21190, Nrxn1, Potefam3a, Ppp1r27, Rps2, Pnldc1, Cmtm1, Zfp600, Prr23a2, Mybpc3, Mtln, Zfp980, Scml1, 4930579F01Rik,
Islr, Wiz, Ankrd31, Rpl10l, Rex2, 4930524B15Rik, Zfp981, Morc1, Megf8, Zfp991, Timm8a1, Hormad1, Pdha2, Tex12, Rbmyf5, St6galnac1, Rbmy, Rbmyf8, Tdrd9, Stk31, Zfp180, H3f4, Gm15501, Commd1, Ddx19b,
Abr, Rbmyf7, Rbmyf6, Gm10406, Msh4, Cdv3, Aqp1, Boll, Hmox2, Teddm2, Ywhaq, Slc24a3, Rrs1, Mcts2, Ctnnd1, Btbd18, Rbmyf1, Rbmyf3, Rbmyf2, Naa11, Pfn3, Zfp998, Rnf212, Ankrd65, Pbld1,
Gm51573, Or2t45, Spesp1, Ces2h, Mael, Gm19428, Bod1, Jph2, Gm3739, Flacc1, Macc1, Mesd, Tmprss12, Ppp1r14bl, Kctd1, Dazl, Sycp2, Prss45, Sult2a4, Efcab8, Smap2, 2610042L04Rik, Hsf5, Vstm5, Csf2ra,
Serpinb1c, Fut2b, Ppp3r2, Dcdc2c, Zfp984, Dnajb7, Tfpt, Zfp979, Slc25a31, H2-Ea, Sycp1, Krtap6-7, Zfp990, Rbmyf9, Adad2, H2bc14, Gm3005, Slc25a54, Gm2237, Gm3752, 1600014C10Rik, Or2w3b, Gm7954, Tex11, Catsper3,
Rhox13, Or8s8, Ddx4, H2bc13, H2ac13, Cavin2, Loxhd1, Hmgb2, Yy2, Gm21083, Syce3, Ppia, Plekhg1, Rps6ka4, Gramd1c, Krtap2-22, Nlrc5, Tex14, Rad51c, Gm3264, Gm3488, Aldoart2, Pabpc6, Or13d1, Gm8232,
Etl4, Syne4, Sack1g, Eddm13, Fam178b, Gm33933, Rnf212b, Gm17026, Vpreb3, Ccdc172, Rps29, Duxbl1, D1Pas1, Speer4f1, Csf2rb, Or2w3, Ndufb11b, Krtap4-20, Eif4ebp3, Rhov, Gm17124, Or2b11, 1700024J04Rik, Spo11, Krtap4-21,
Gzmm, Impg2, Taf7l2, Zfp988, Lair1, Krtap6-6, Grm4, Wdr20rt, Dffb, Bcl2l10, Xkr8, Thap1, Impact, Sp140l2, Fbxw2, Gm8165, Igfbp1, Gm3173, Gm7945, Gm21680, Stpg4, Mfrp, C1qtnf5, Gm8068, Slc12a3,
Or51b4, Krt72, Nsfl1c, Gm3636, Prdx6b, H2-T25, Fundc2b, Fam240b, Iho1, Fut4, Adh5, Mov10l1, Actl7b, Taf1c, Ctcfl, Sp110, Gm3667, Krtap19-1, Chd7, Gm2956, Btbd35f14, Trim52, Lig1, Tdpoz4, Mrps12,
Fat1, Gm8138, Ccdc28a, Spin2-ps1, Spin2j, Rho, Krtap5-5, Ifnar2, Foxr1, H3c7, H2bc9, Gm13271, Trpm8, Hsf2bp, Zrsr2-ps1, Plce1, Cd244a, Rbm44, Speer4c1, H2-Q9, H2-Q7, Brdt, Zfp772, Dnd1, Krtap4-8,
Ca5b, Ndufb4c, Gm3696, Terb2, Patl2, 9030624G23Rik, Gpr12, Cnp, Apoc2, Cldn8, Btbd35f10, Cldn4, Vmn2r69, Ccer1, Hoxb3, Tomm20, Gm8005, 1700028K03Rik, Dmrtb1, Kcnv2, Spaca1, Krtap2-4, Nxf2, Gm16506, Gltpd2,
Abhd16b, Krtap4-13, Tmem250, Lce3f, Cd209c, Lce3e, Gpat2, Rnf17, Thsd4, Krtap2-20, Sohlh2, Uts2r, H2bc4, H2ac6, H2bc7, H2ac7, Zfp985, Zfp958, Tsc22d1, Rpl39l, Wbp2nl, Tapbp, 1700001F09Rik, Cog8, Slc15a3,
Bdnf, Foxs1, Akap19, Or8s10, H1f7, Arpp21, Trmt13, Piwil1, Gm9758, H2bc6, Krtap9-22, Tektip1, Gm3411, Tigd5, Btbd35f26, Btbd35f11, Krtap9-1, Adad1, Klk9, Krtap5-3, Snrpn, Ttpal, Ppp2r5a, Cryge, Krtap9-21,
Dpep3, Ppp1r3d, Krtap9-20, Fam217b, Asz1, Lce3c, Henmt1, H60b, Egln2, Topaz1, Snx3, Rpl13, Raet1e, Raet1a, LOC102633783, Ap1m2, 3110040M04Rik, Krtap2-21, Slc12a9, Sstr3, Gm19774, Nrxn3, Slc6a9, Krtap6-3, Catspere1,
Gm3500, Tmem229a, Fmo4, Gm8020, Wdr17, Gm13570, Mymx, H2bc22, H2ac22, Osbpl1a, Btbd35f15, Gm13090, Aqp2, Mthfd2l, Gm3383, Fau, Gm5930, Gm51425, Omp, Pgk1, Sprr2a3, Lypd4, Dmrtc2, Sema4d, Gm9222,
Dennd2c, Kif14, Catsper1, Inpp5f, Gm7827, Btbd35f4, Btbd35f3, Bbs2, Fbxw7, Ube2d2b, Or10am5, Rpl31-ps12, Atg14, Zfp997, Ccdc185, Crygd, Pik3r6, Pcdha10, Mgat4d, Garin5b, Or2bd2, Gm7347, Cox8c, Krtap4-22, H3c15,
H3c14, Ppp2r3d, Bend3, Sp140, Krtap6-1, Tdrd1, Tdpoz3, Prr19, Tmt1a2, Methig1, 1700102P08Rik, Vmn2r91, Krt23, Asap2, H2bc24, H2bc23, H2ac24, H2ac23, Or52b2, Gm14819, Gm14632, Gm10488, Gm10486, Gm10230, Gm10147,
Gm10096, Gm10058, Zglp1, Tktl2, Prr23a3, Tssk2, Myf5, H3c10, Gm21698, Gm7609, Krtap4-26, Msgn1, Gtsf1, Csta3, Esp24, Krtap10-21, Slc6a16, Ldhal6b, Ift46, Ffar2, Sp140l1, Garin4, H2ac10, Krtap13, Catspere2,
Krtap5-4, Krtap10-24, Timm23, Parg, H2bc18, Rln3, Ccdc175, Ndufb4, Gm8127, Tex19.1, Tdrd12, Tex19.2, Gm4836, Gm10487, Pabpc1l, Or10d5j, Ttll6, Kif12, Hipk4, 4930544D05Rik, Rnf207, Alyreffm9, Alyreffm4, Or10h5, Arrdc5,
Slc44a2, Or4d6, Gm4779, Apobec2, 8030474K03Rik, Ift70b, Ndufab1, Tmt1a, Vps72, Krtap10-22, Gm5784, Gm3317, Tnpo3, Dcpp2, H2bc12, H2ac12, Wdr88, Btbd35f16, 4933428G20Rik, Rnf7, Cda, Hrct1, 6430550D23Rik, Ugt1a1, Gm10220,
Catsperg1, Stra8, Btbd35f18, Meioc, Trap1a, 1700067K01Rik, Zp3, Gm13290, Gm13289, Gm13285, Gpha2, Krtap10-29, Cox7c, Gsdma3, Defa39, Ndufc2, Limch1, Zfp996, Khdc3, Nsd1, Nap1l5, Krtap13-21, Zdbf2, Gm53057, Krtap5-20,
Pabpc4, Krtcap3, Gm17266, Fancd2os, Bpifb3, Sprr2a2, Sprr2a1, Impdh2, Stk32c, Ano2, Ganab, Paqr9, Hexd, Hormad2, Prodh2, Plagl1, H2al1k, Ahcyl, Slc25a2, Lce3d, H2bc3, Cdx1, Adcy6, Lce1b, Gm3629,
Scn8a, 5031410I06Rik, Dapp1, Naaa, Vkorc1l1, Or10ag58, Gm6482, Fam174c, Krtap28-13, Sh2d4b, Tsks, Fthl17b, Syce1, Hsf4, Myo18a, Cyp2c39, Cabp4, Hcn3, Krt7, Ccnb3, Dzip1, Ptchd3, Ltf, Speer4a1, Rhox4d,
Crhbp, Krt82, Gm38510, Mpp7, Krtap10-4, Nfix, Krtap10-10, Gm3558, Mif, Tsen34, Gm8126, Gm5796, Rab38, Majin, Spg21, Rbmxl2, Fsip2, Krtap6-2, Ifi211, Slc22a16, Prss51, Cacng1, Pramel51, Scnn1a, H3c4,
Samt1c, Samt1b, Samt1, Klf17, Terf1, Ccdc177, Ezhip, 5730507C01Rik, Pabpc2, Gm38538, Slc7a7, H2-T5, Krtap10-28, Alyreffm8, Alyreffm7, Alyreffm6, Gm38423, Gm11237, Gm11236, Glp2r, Krtap5-1, Alpk3, Tuba3b, Krtap10-23, Cd300ld3,
Qtman, Gm7970, Krt14, Krt34, Gm33887, Treml6, Krtap5-2, Speer4e2, Tmem239, Mocs3, Cflar, Igbp1b, Madd, Btbd35f20, Spmap1, Krtap9-3, Gmeb2, Spata22, Gm2897, Slc22a1, Prm1, H3c2, Fthl17-ps1, Rundc3b, Lypd10,
H2-Q4, Syap1, Krtap4-16, BC048507, Filip1, Krtap5-23, Rasal2, Krtap10-31, Ptgir, Fthl17c, Asb2, Ak4, H3c11, Vmn1r124, Or5m3b, Or8s5, Hdgfl1, Zdhhc25, Krt8, Mkrn3, Gm6812, Fthl17f, Or11m3, Zfp960, Pramel16,
Zfp626, Naip7, Lrrc4, Aplnr, Vxn, Pcdha2, Spmip6, Or2t29, Lce3a, Tns2, Fgf6, Ergic3, Zfp947, M1ap, Cyp2a22, Adam18, Grip1, Fscn2, Map7, H3f3c, H2-T7, Pebp1, Ddhd2, Vcpkmt, Ush2a,
Speer4f2, 4930555G01Rik, Rfx8, Mc1r, Drd5, Atp1b3, Pcdha6, LOC115486427, Grifin, Gm38666, Fthl17d, Mdm4, H2bc8, H2ac8, Gstp2, Pnpla1, Peg12, Dnah8, Bfsp2, Gm17330, 3425401B19Rik, Gm5165, Krtap31-1, Samt1d, Krtap4-6,
Ccin, Gm4553, Msantd5f2, Cpa1, Vmo1, Znrd2, Fam89b, Dhx32, Gm21977, Npr2, Igf2r, H2ac19, H2ac18, Zfp97, Qrfpr, Btbd35f12, Speg, Slc3a1, Ifna12, Krtap4-7, Gm38396, Gm5862, Cttn, Cox6a2, Rec114,
Gm8229, Kbtbd13, Igf2, Defb36, Ackr4, Lypd3, Lce3b, Krtap3-2, G0s2, Nnat, Krtap3-3, Prr23a1, Pbp2, Taf7l, Usp17lb, Nol9, Gm7980, Rbp3, Kctd11, Daxx, Cbln3, Pcyt2, Eid3, Vasn, Gm15455,
Ffar3, Gnas, Gal3st2c, Cop1, Vsig2, Rai1, H3c3, Foxj3, H2bc11, H2ac11, Dynlt2a2, Dynlt2a3, Ttc36, Ginm1, Zfp936, Hspb3, Defa3, Pcdha11, Ddx10, Ccdc7b, Nos1, Kcnb1, Atp6v0e2, Trmt44, Oplah,
Btbd35f5, Prkcd, Zfp869, Krtap5-25, Ptpn20, Cd300e, Rhox4a, Krtap4-25, Hoxa5, Teddm1b, Krt6b, Hspb8, Clec2g, Or6z6, Papolb, Aipl1, Plekhg4, Tcte3, Hspb2, Crygb, Cryab, Wdr27, Mlip, Krtap4-9, 1600012H06Rik,
Hpgds, Hspa1b, Col6a6, Amy2a5, Rdh19, Gm13286, 6330409D20Rik, Alyreffm5, Capstert, Btbd35f2, Krtap4-1, Bmp10, Ncapg2, Slc35g3, Pcdha5, Ftmt, Ermardl1, Figla, Cimip1, Tuba3a, Sp100, Rhox4e, Iqcf5, Rhox4g, Arap3,
Pde6a, Krtap5-26, H2-T27, EU599041, Crygc, Zap70, Gm13283, Vmn1r65, Irgc, Gm14393, Irf2bp1, Gas2l1, Tmed10, Rpl6, Rpl37a, Taar7d, Prss38, Vpreb1a, Krtap1-4, Ndn, Awat2, Trim29, Taar7f, Krt33a, Krt33b,
Or6z1, Jakmip1, Ttc14, Pcdha1, Usp17lc, Tex101, Polg, Pcdha7, Gm38667, Piwil2, Hacd1, Gm14625, Zfp951, Il22b, Gfap, Hnrnpa1l2-ps2, Or10g3, Gm7592, Msantd5f3, Or52n4, Krtap10-27, Pcdha3, H2ac4, Eps8l1, Krtap5-21,
Trim7, Igsf23, Gm6712, Prr18, Or10h1b, Mndal, Sack1f, Prl2c4, Prl2c3, Hspb7, Rnf223, Ifna9, Htr5b, Gdpd4, Fgd4, Wfdc9, Wfdc10, Taar7e, Cd300ld5, Cd300ld4, Rhox4f, Ermardl2, Gm14325, Timm8a2, Spaca6,
Fastk, Gm6600, 4930444P10Rik, Zfp954, Tbcel, H4c1, H3c1, Bola1, Krt26, Pramel21, Ermard, Nscme3l, Or13j1, Zfp534, Cpne6, Zfp36l2, Or2g7, Krtap1-5, Yy1, Cdk7, Btbd35f28, Zfp977, Sytl3, Myf6, Ftl1,
Or12j3, H2al1i, H2al1f, H2al1d, H2al1c, Lce1m, Krt6a, Otud6a, Gzmg, Aldh8a1, Rabgef1, Gdf2, Usp17ld, Scgb1b30, Ccdc7a, Atp2b3, Krtap31-2, Gm3072, Fam187a, Lyzl1, Kdm3a, Cldn19, Mix23
